Set: slc12a1
Species: Danio rerio
Database: FishEnrichr library GO Biological Process 2018
Set type: genes annotated to a Gene Ontology biological process

Genes (26):
scn8aa slc6a11a atp2c1 slc39a7 slc6a19b scn1laa slc6a11b slc6a17 slc12a3 scn1lab slc39a13 slc6a4b slc39a1 slc6a18 slc6a4a trpc5a trpc1 tmco1 slc12a2 scn8ab slc6a15 slc6a22 slc6a19a.1 scn4aa scn4ab
slc39a3
